Menkes Kinky Hair Syndrome
Homo sapiens, Enrichr library DisGeNET

Set type: genes associated with a disease
Resource: https://www.disgenet.org

Genes (25):
CRK, DNAH8, ATP7B, AIMP2, POLDIP2, PGK1, MAPK1, RNF19A, MUC2, GYPA, CD38, MAPK14, ATP7A, CP, LOX, AHSA1, SLC3A2, PAM, GRAP2, COMMD1, GYPB, CXCR5, GCK, DBH, ENG
